# autosomal recessive hypophosphatemic rickets

Organism: Homo sapiens
Source: Alliance of Genome Resources disease annotations
Evidence codes: IEA electronic annotation

A rickets that has material basis in autosomal recessive inheritance mutation in the DMP1 gene and is characterized by hypophosphatemia, rickets and/or osteomalacia and slow growth.

Associated genes (1):
- DMP1 (dentin matrix acidic phosphoprotein 1): implicated via orthology, IEA based on Dmp1 (Mmu)

Identifier: DOID:0050949
Synonyms: DMP1-RELATED CONDITION; recessive hypophosphatemic rickets
Parent terms: is a autosomal recessive disease; is a Familial Hypophosphatemic Rickets
